Compound: PACOCF3
Species: Homo sapiens
Database: Probes & Drugs

Targets (6):
- CYP1A2 (cytochrome P450 family 1 subfamily A member 2): biochemical pActivity 4.5
- HSD17B10 (hydroxysteroid 17-beta dehydrogenase 10): biochemical pActivity 4.4
- KMT2A (lysine methyltransferase 2A): biochemical pActivity 4.4
- LEF: biochemical pActivity 4.9
- MEN1 (menin 1): biochemical pActivity 4.4
- PLA2G4A (phospholipase A2 group IVA): biochemical pActivity 4.93
